# MP:0001729 impaired embryo implantation

Organism: Mus musculus
Source: Enrichr library MGI Mammalian Phenotype 2017
Set type: genes associated with a phenotype

Genes (11):
- Adamts1 (ADAM metallopeptidase with thrombospondin type 1 motif 1)
- Adcyap1 (adenylate cyclase activating polypeptide 1)
- C3 (complement component 3)
- Csf1 (colony stimulating factor 1 (macrophage))
- Ghr (growth hormone receptor)
- Lpar3 (lysophosphatidic acid receptor 3)
- Mrc1 (mannose receptor, C type 1)
- Nos3 (nitric oxide synthase 3, endothelial cell)
- Per1 (period circadian clock 1)
- Ptpn11 (protein tyrosine phosphatase, non-receptor type 11)
- Rybp (RING1 and YY1 binding protein)
